FOXD4L3 (Homo sapiens): relations recorded in curated interaction databases

FOXD4L3 interacts with APOC1 (IntAct/BioGRID) [PMID 32296183]; BEX5 (IntAct/BioGRID) [PMID 32296183]; CALCOCO2 (IntAct/BioGRID) [PMID 32296183]; CARD10 (IntAct/BioGRID) [PMID 32296183]; CIDEB (IntAct/BioGRID) [PMID 32296183]; CYSRT1 (IntAct/BioGRID) [PMID 32296183]; HNRNPK (IntAct/BioGRID) [PMID 32296183]; KHDRBS2 (IntAct/BioGRID) [PMID 32296183]; KRTAP1-1 (IntAct/BioGRID) [PMID 32296183]; KRTAP12-2 (IntAct/BioGRID) [PMID 32296183]; KRTAP6-2 (IntAct/BioGRID) [PMID 32296183]; MDFI (IntAct/BioGRID) [PMID 32296183]; MID2 (IntAct/BioGRID) [PMID 32296183]; PLEKHB2 (IntAct/BioGRID) [PMID 32296183]; PNMA1 (IntAct/BioGRID) [PMID 32296183]; RBPMS2 (IntAct/BioGRID) [PMID 32296183].